Organism: Mus musculus
Source: Enrichr library MGI Mammalian Phenotype Level 4 2024
Set type: genes associated with a phenotype
Resource: http://www.informatics.jax.org/

Genes (65):
Cbs, Rho, Sirt1, Nubp2, Vsx2, Wdr11, Csnk2a1, Kat14, Med1, Tbc1d32, Vax1, Crkl, Casp3, Inpp5e, Bmp4, Osr2, Frem1, Lrp6, Map1b, Mitf, Lrp5, Prph2, Hesx1, Barhl2, Col2a1,
Gas1, Spi1, Prox1, Slk, Npm1, Ptf1a, Gja8, Frem2, Fam20b, Tmem107, Hs2st1, Pitx2, Foxf2, Msx2, Nog, Ints15, Hhat, Grip1, Pax6, Rxra, Lhx2, Gli3, Atoh7, Zdhhc16, Rax,
Tulp3, Rela, Cfl1, Smad2, Rdh10, Pax2, Bmp7, Mbd4, Pknox1, Ift122, Rpl24, Adamts18, Smg1, Rab18, Foxa2

Gene set: Abnormal Eye Development MP:0001286
